Gene set: PMC6896028 F1
Species: Homo sapiens
Database: Enrichr library PFOCR Pathways 2023
Study: PMC6896028
Set type: genes read from a pathway figure of a published paper
Resource: https://pfocr.wikipathways.org/

Genes (28):
ABCF2 ABCG2 ATF4 CAT CDCA4 CXCL8 CYP3A4 G6PD G6PDX GBE1 GCLC GCLM GSTA2 GSTP-PS GSTP1 GSTP2 KEAP1 KRT16 MMP9 PGD PHGDH PSAT1 PTGR1 SDHB SHMT2
TKT TXNRD1 VEGFA
